cAMP biosynthetic process
Saccharomyces cerevisiae S288C, Gene Ontology annotations

The chemical reactions and pathways resulting in the formation of the nucleotide cAMP (cyclic AMP, adenosine 3',5'-cyclophosphate).

Identifier: GO:0006171
Synonyms: 3',5' cAMP biosynthesis; 3',5' cAMP biosynthetic process; 3',5'-cAMP biosynthesis; 3',5'-cAMP biosynthetic process; adenosine 3',5'-cyclophosphate biosynthesis; adenosine 3',5'-cyclophosphate biosynthetic process
Parent terms: is a purine ribonucleotide biosynthetic process; is a cyclic nucleotide biosynthetic process; is a cAMP metabolic process
Aspect: biological process
Evidence codes: IEA electronic annotation

Genes annotated directly (1):
- CYR1 (adenylate cyclase): involved in, IEA
